Organism: Homo sapiens
Source: Harmonizome dataset NURSA Protein Complexes
Set type: protein complex
Association: protein-protein complex associations by identification of protein in complex recovered using IP-MS
Measurement: protein complex by immuno-precipitation followed by mass spectrometry

Genes (100):
DDX3Y, LPA, SYNE2, TUBA3E, MEAF6, RPLP1, ISX, C4B, RACGAP1, PPP6R3, FLNA, TUBB6, SYNE1, HNRNPK, TUBB, AKAP9, PRKAR2A, PCBP3, PPP6R2, JUP, DSP, RPS3, TCOF1, ACTG1, CDK5RAP2,
HSPA2, HSPA8, PPP4R2, TIPRL, AP1G2, MAN2B1, DDX17, NDRG1, UBR5, RPL11, FBXO31, HUWE1, HSPA6, HOXD3, HNRNPU, RANBP9, TADA2B, SBK2, HSPA1A, MATR3, UGT1A3, TET3, EEF1G, ACTG2, TUBB4B,
HSP90AB1, PPP2R1A, NIBAN2, LDHA, EIF4A1, PPP2CB, DDX5, EEF1A1, HSPB1, ACTBL2, VIM, RPS25, UBQLN1, YPEL5, TRA2A, PHGDH, PPP4C, NUCLEOLIN, TUBA1C, SPACA7, LMNA, DCD, PCBP2, TARDBP, KAT2B,
BORCS6, RAB5B, HSPA1B, WIPI2, RUVBL2, UBC, CCT8, ANKRD35, PPP6R1, MTREX, SNPH, TBC1D2B, PPP6C, ENO1, DSG1, DDX39A, PTBP1, TOP2A, ST13, TUBB2A, CCDC15, GCN1, HSPA5, FN1, INSL6

Gene set: BL3057 (TIPRL)
